# cystic kidney disease

Organism: Mus musculus
Source: Rat Genome Database disease ontology annotations
Evidence codes: IAGP association of genotype and phenotype; IMP mutant phenotype; ISO sequence orthology

A kidney disease that is characterized by the formation of cysts (fluid-filled sacs) in and around the kidney.

Genes annotated directly (53):
- Msh6 (mutS homolog 6): ISO from ClinVar PMID:23047549
- Arl13b (ADP-ribosylation factor-like 13B): IMP PMID:27153923
- Nphp3 (nephronophthisis 3 (adolescent)): IAGP PMID:18371931
- Tsc1 (TSC complex subunit 1): ISO from ClinVar PMID:25741868
- Xylt2 (xylosyltransferase II): ISO from ClinVar PMID:26027496
- Hnf1b (HNF1 homeobox B): ISO from ClinVar PMID:25741868
- Rnaseh2c (ribonuclease H2, subunit C): ISO from ClinVar PMID:16845400
- Med13l (mediator complex subunit 13-like): ISO from ClinVar PMID:25741868
- Ift80 (intraflagellar transport 80): ISO from CTD PMID:17468754
- Ankrd11 (ankyrin repeat domain 11): ISO from ClinVar PMID:25741868
- Nphp4 (nephronophthisis 4 (juvenile) homolog (human)): ISO from ClinVar PMID:12205563
- Col4a3 (collagen, type IV, alpha 3): ISO from ClinVar PMID:25741868
- Dstyk (dual serine/threonine and tyrosine protein kinase): ISO from ClinVar PMID:27657687
- Gbe1 (1,4-alpha-glucan branching enzyme 1): ISO from ClinVar PMID:25741868
- Ercc4 (excision repair cross-complementing rodent repair deficiency, complementation group 4): ISO from ClinVar PMID:20221251
- Invs (inversin): IMP PMID:24586938
- Ift140 (intraflagellar transport 140): ISO from ClinVar PMID:22282595
- Wdr35 (WD repeat domain 35): ISO from ClinVar PMID:25741868
- Sdccag8 (serologically defined colon cancer antigen 8): ISO from CTD PMID:20835237
- Alg8 (ALG8 alpha-1,3-glucosyltransferase): ISO from ClinVar PMID:19688606
- Ep300 (E1A binding protein p300): ISO from ClinVar PMID:25741868
- Pex6 (peroxisomal biogenesis factor 6): ISO from ClinVar PMID:19877282
- Cep290 (centrosomal protein 290): IAGP from MouseDO; ISO from ClinVar
- Umod (uromodulin): ISO from ClinVar PMID:21868615
- Alg6 (ALG6 alpha-1,3-glucosyltransferase): ISO from ClinVar PMID:25741868
- Otog (otogelin): ISO from ClinVar PMID:25741868
- Anks6 (ankyrin repeat and sterile alpha motif domain containing 6): ISO from CTD PMID:23793029
- Usp9x (ubiquitin specific peptidase 9, X chromosome): ISO from ClinVar PMID:25741868
- Sec63 (SEC63 homolog, protein translocation regulator): ISO from ClinVar PMID:25741868
- Ins2 (insulin II): ISO from CTD PMID:9879822
- Kras (Kras proto-oncogene, GTPase): ISO from ClinVar PMID:25741868
- Ttc21b (tetratricopeptide repeat domain 21B): IAGP from MouseDO; ISO from ClinVar PMID:25741868
- Alg9 (ALG9 alpha-1,2-mannosyltransferase): ISO from ClinVar PMID:25741868
- Myo15a (myosin XVA): ISO from ClinVar PMID:21917145
- Notch2 (notch 2): ISO from ClinVar PMID:16773578
- Pkd1 (polycystin 1, transient receptor potential channel interacting): ISO from ClinVar PMID:10200984
- Dnajb11 (DnaJ heat shock protein family (Hsp40) member B11): ISO from ClinVar PMID:25741868
- Rpgrip1l (Rpgrip1-like): ISO PMID:17558409
- Syn1 (synapsin I): ISO from ClinVar PMID:15071120
- Slc34a3 (solute carrier family 34 (sodium phosphate), member 3): ISO from ClinVar PMID:24176905
- Ganab (alpha glucosidase 2 alpha neutral subunit): ISO from ClinVar PMID:25741868
- Pkd2 (polycystin 2, transient receptor potential cation channel): ISO from ClinVar PMID:10411676
- Cc2d2a (coiled-coil and C2 domain containing 2A): ISO from ClinVar PMID:16199547
- Dhcr7 (7-dehydrocholesterol reductase): ISO from ClinVar PMID:11241839
- Jag1 (jagged 1): ISO from ClinVar PMID:25741868
- Col4a1 (collagen, type IV, alpha 1): ISO from ClinVar PMID:28492532
- Tsc2 (TSC complex subunit 2): ISO from ClinVar PMID:18854862
- Fat4 (FAT atypical cadherin 4): ISO from CTD PMID:18604206
- Bbs10 (Bardet-Biedl syndrome 10): ISO from ClinVar PMID:25741868
- Pkhd1 (polycystic kidney and hepatic disease 1): ISO from ClinVar PMID:16133180
- Tmem67 (transmembrane protein 67): IAGP from MouseDO; ISO from ClinVar PMID:19466712; ISO from CTD PMID:19508969
- Tyr (tyrosinase): ISO from ClinVar PMID:25577957
- Ccnd2 (cyclin D2): ISO from ClinVar PMID:25741868

Genes annotated directly: IAGP from MouseDO (6):
- Bicc1 (BicC family RNA binding protein 1)
- Dnm2 (dynamin 2)
- Ephb4 (Eph receptor B4)
- Lama5 (laminin, alpha 5)
- Robo1 (roundabout guidance receptor 1)
- Slit2 (slit guidance ligand 2)

Genes annotated directly: ISO from ClinVar (5):
- Clcn5 (chloride channel, voltage-sensitive 5)
- Col7a1 (collagen, type VII, alpha 1)
- Dync2h1 (dynein cytoplasmic 2 heavy chain 1)
- Pax2 (paired box 2)
- Pcnt (pericentrin (kendrin))

Further genes annotated to more specific terms (179):
Lcn2, Ren1, Lrp2, Tctn2, Pdia6, Mmp12, Prkcsh, Gata4, C3, Tmem216, Kif7, Kif14, Sox5, Ager, Greb1l, Mmp9, Itga3, Cacna1h, Armc9, Kif3a, Mks1, Gata3, Gabrg2, Cfb, Park7,
Bmp4, Pla2g4a, Hif1a, Myc, B9d1, Pot1a, Dll4, Xpnpep3, Tmem218, Tbx18, Tfap2a, Mmp1b, Ddhd2, Gnas, Ace, Fos, Lrp6, Pde6d, Edn1, Akt1, C2cd3, Nphp1, Mn1, Dcdc2a, Hemgn,
Wt1, Panx1, Havcr1, Ptgs1, Nrp1, Vps33b, Robo2, Pitx2, Arhgap29, Slc7a9, Cdc25a, Nek1, Galnt12, Hdac6, Glis2, Arl3, Bglap, Pik3ca, Nexmif, Rps6kb1, Dnhd1, Atf1, Tulp3, Ift54, Col4a4,
Tmem237, Sod1, Dzip1l, Ahi1, Agt, Iqcb1, Heatr6, Rlig1, Dkk3, Epas1, Tctn1, Rpgrip1, Tbck, Cdkn1a, Tmem17, Cplane1, Cys1, Micall2, Mtor, Slc34a1, Nipbl, Cyp4a10, Fan1, Adamts9, Brd4,
Il1rn, Angpt2, Kat6b, Tmem107, Egfr, Ctsb, Nos3, Pparg, Slc41a1, Becn1, Tdrd7, Shoc2, Slc6a8, Cyp4a14, Spp1, Mocos, Hdac8, Ptma, Onecut2, Scaf4, Ano5, Sclt1, Alg5, Lrp5, Cd14,
C9, Crb2, Tnc, Rangap1, Cep164, Cftr, Fto, Nppb, Katnip, Setd2, Rbm48, Pias1, Cyp4a12b, Nans, Nf1, Incenp, Parp6, Inpp5e, Fam186b, Zfp423, B9d2, Cdon, Tmsb4x, Rmnd1, Slc4a2,
Gpbar1, Apoa1, Kansl1, Aqp1, Eln, Tbx5, Prkag2, Ptgs2, Pdgfa, Eya1, Ift88, Nek8, Mkks, Stat6, Src, Wnt4, Ift172, Itga8, Mmp1a, Cep83, Wdr19, Cntrl, Wwtr1, Timp1, Serping1,
Ctsh, Deup1, Mapkbp1, Ofd1

Identifier: DOID:2975
Synonyms: cystic kidney; cystic kidney diseases; cystic kidneys; Cystic Renal Disease
Parent terms: is a kidney disease
Child terms with annotated genes: Senior-Loken syndrome (11); renal-hepatic-pancreatic dysplasia (2); autosomal dominant tubulointerstitial kidney disease 1 (1); Meckel syndrome 12 (1); polycystic kidney disease (124); Joubert syndrome 1 (32); Joubert Syndrome 2 (1); Joubert syndrome 4 (3); Joubert syndrome 7 (3); renal cysts and diabetes syndrome (5); ventriculomegaly - cystic kidney disease (1); cystic renal dysplasia (13); nephronophthisis (51); Medullary Sponge Kidney (1); Multicystic Dysplastic Kidney (26)
